ivs6
Homo sapiens, Harmonizome dataset GeneRIF Biological Term Annotations

Set type: biological term
Association: gene-biological term associations from literature-supported statements describing functions of genes
Measurement: association by literature curation

Genes (8):
BDNF, CYP4V2, F7, FGB, HPRT1, NR4A2, TP53, VEGFA
